spr-3 (Suppressor of presenilin protein 3)
Caenorhabditis elegans, GTRD 18.06

Method: at least one ChIP-seq meta-cluster of the factor in the promoter, -1000 to +100 bp from the transcription start site

Bound genes (40):
21ur-13616, 21ur-13751, C51F7.3, C51F7.4, cyc-2.1, eelo-2, F44E5.4, F44E5.5, F54C9.12, F54C9.14, hsr-9, iff-2, ints-4, K01G5.10, K07D4.2, K11H12.12, K11H12.13, K11H12.8, lin-54, mog-4, rpl-12, rpl-15, rpl-18A, rpl-3, rpl-35,
rpl-7A, rpr-1, rps-19, serp-1.1, set-21, tasp-1, vig-1, W09C5.12, Y17G9B.5, Y24D9A.10, Y24D9A.9, Y25C1A.8, Y39B6A.43, ZK994.7, ZK994.t2
